Organism: Pseudomonas aeruginosa PAO1
Source: Gene Ontology annotations
Aspect: biological process
Evidence codes: IEA electronic annotation

Genes annotated directly (1):
- metF (5,10-methylenetetrahydrofolate reductase): involved in, IEA

Further genes annotated to more specific terms (12):
asd hom mtnC metXS metZ metH PA3004 PA3169 metE PA1683 PA1684 sahH

GO term: L-methionine metabolic process
The chemical reactions and pathways involving L-methionine (2-amino-4-(methylthio)butanoic acid), a sulfur-containing, essential amino acid found in peptide linkage in proteins.
Identifier: GO:0006555
Synonyms: methionine metabolism
Parent terms: is a sulfur amino acid metabolic process; is a proteinogenic amino acid metabolic process
Child terms with annotated genes: L-methionine cycle (6); L-methionine biosynthetic process (7)
